Organism: Rattus norvegicus
Source: Rat Genome Database disease ontology annotations
Evidence codes: ISO sequence orthology; ISS sequence or structural similarity

Genes annotated directly (1):
- Nexn (nexilin (F actin binding protein)): ISO from OMIM; ISO from ClinVar PMID:17576681; ISS from MouseDO

Disease: hypertrophic cardiomyopathy 20
A familial hypertrophic cardiomyopathy that has material basis in heterozygous mutation in the NEXN gene on chromosome 1p31.1.
Identifier: DOID:0110326
Synonyms: cardiomyopathy familial hypertrophic 20; CMH20
Parent terms: is a familial hypertrophic cardiomyopathy
